microRNA set: GO0070052 collagen v binding
Species: Mus musculus
Database: miEAA, miRWalk GO mature

microRNAs (3):
- mmu-let-7b-5p
- mmu-miR-149-5p
- mmu-miR-324-3p
